microRNA set: negative regulation of endothelial cell apoptotic process (GO:2000352)
Species: Homo sapiens
Database: miEAA, GO Annotations indirect mature

microRNAs (432):
hsa-let-7a-5p, hsa-let-7c-5p, hsa-let-7d-5p, hsa-let-7e-5p, hsa-let-7f-5p, hsa-let-7g-5p, hsa-let-7i-5p, hsa-miR-1-3p, hsa-miR-100-3p, hsa-miR-101-3p, hsa-miR-106a-5p, hsa-miR-106b-3p, hsa-miR-106b-5p, hsa-miR-10a-5p, hsa-miR-10b-3p, hsa-miR-10b-5p, hsa-miR-1180-3p, hsa-miR-1183, hsa-miR-1207-5p, hsa-miR-1224-3p, hsa-miR-1229-3p, hsa-miR-1236-3p, hsa-miR-1237-3p, hsa-miR-124-3p, hsa-miR-1245b-3p,
hsa-miR-1253, hsa-miR-1255a, hsa-miR-1255b-5p, hsa-miR-1256, hsa-miR-125a-5p, hsa-miR-125b-5p, hsa-miR-126-3p, hsa-miR-1260a, hsa-miR-1260b, hsa-miR-1271-5p, hsa-miR-1279, hsa-miR-128-3p, hsa-miR-1285-3p, hsa-miR-1285-5p, hsa-miR-129-5p, hsa-miR-1304-3p, hsa-miR-1304-5p, hsa-miR-1305, hsa-miR-130a-5p, hsa-miR-132-3p, hsa-miR-132-5p, hsa-miR-138-5p, hsa-miR-141-5p, hsa-miR-142-5p, hsa-miR-143-3p,
hsa-miR-144-3p, hsa-miR-145-5p, hsa-miR-146a-3p, hsa-miR-146a-5p, hsa-miR-148a-3p, hsa-miR-148a-5p, hsa-miR-153-3p, hsa-miR-155-5p, hsa-miR-15b-5p, hsa-miR-16-5p, hsa-miR-17-3p, hsa-miR-17-5p, hsa-miR-183-5p, hsa-miR-185-5p, hsa-miR-188-5p, hsa-miR-18a-3p, hsa-miR-18a-5p, hsa-miR-1909-3p, hsa-miR-1915-5p, hsa-miR-192-5p, hsa-miR-193b-5p, hsa-miR-194-5p, hsa-miR-195-5p, hsa-miR-197-3p, hsa-miR-199a-3p,
hsa-miR-199b-3p, hsa-miR-19a-3p, hsa-miR-19a-5p, hsa-miR-19b-1-5p, hsa-miR-19b-3p, hsa-miR-200b-3p, hsa-miR-200c-3p, hsa-miR-204-5p, hsa-miR-2054, hsa-miR-20a-5p, hsa-miR-20b-5p, hsa-miR-21-5p, hsa-miR-211-5p, hsa-miR-2117, hsa-miR-216a-5p, hsa-miR-218-5p, hsa-miR-221-3p, hsa-miR-222-3p, hsa-miR-224-3p, hsa-miR-224-5p, hsa-miR-2276-3p, hsa-miR-2278, hsa-miR-23a-3p, hsa-miR-23b-3p, hsa-miR-23c,
hsa-miR-24-3p, hsa-miR-2467-5p, hsa-miR-26b-5p, hsa-miR-27a-3p, hsa-miR-27b-3p, hsa-miR-296-3p, hsa-miR-296-5p, hsa-miR-29a-3p, hsa-miR-29b-3p, hsa-miR-29c-3p, hsa-miR-301a-3p, hsa-miR-302a-3p, hsa-miR-302b-3p, hsa-miR-302c-3p, hsa-miR-302d-3p, hsa-miR-302e, hsa-miR-30a-5p, hsa-miR-30b-5p, hsa-miR-30c-5p, hsa-miR-30d-5p, hsa-miR-30e-5p, hsa-miR-31-5p, hsa-miR-3121-5p, hsa-miR-3140-5p, hsa-miR-3145-5p,
hsa-miR-3150b-3p, hsa-miR-3155a, hsa-miR-3155b, hsa-miR-3163, hsa-miR-3170, hsa-miR-3183, hsa-miR-3185, hsa-miR-3186-3p, hsa-miR-3187-5p, hsa-miR-3188, hsa-miR-3191-5p, hsa-miR-32-5p, hsa-miR-324-3p, hsa-miR-324-5p, hsa-miR-329-3p, hsa-miR-329-5p, hsa-miR-331-3p, hsa-miR-335-3p, hsa-miR-335-5p, hsa-miR-340-3p, hsa-miR-340-5p, hsa-miR-345-3p, hsa-miR-346, hsa-miR-34a-5p, hsa-miR-361-3p,
hsa-miR-3613-3p, hsa-miR-3614-5p, hsa-miR-3616-5p, hsa-miR-362-3p, hsa-miR-3658, hsa-miR-3672, hsa-miR-3679-3p, hsa-miR-3688-3p, hsa-miR-369-3p, hsa-miR-3691-3p, hsa-miR-371a-5p, hsa-miR-371b-5p, hsa-miR-372-3p, hsa-miR-372-5p, hsa-miR-373-3p, hsa-miR-373-5p, hsa-miR-374a-5p, hsa-miR-374b-5p, hsa-miR-376c-3p, hsa-miR-379-5p, hsa-miR-383-3p, hsa-miR-3918, hsa-miR-3919, hsa-miR-3941, hsa-miR-3942-3p,
hsa-miR-3975, hsa-miR-3977, hsa-miR-3978, hsa-miR-409-3p, hsa-miR-412-3p, hsa-miR-421, hsa-miR-423-5p, hsa-miR-4257, hsa-miR-4261, hsa-miR-4270, hsa-miR-4284, hsa-miR-4288, hsa-miR-429, hsa-miR-4297, hsa-miR-4422, hsa-miR-4434, hsa-miR-4436b-3p, hsa-miR-4441, hsa-miR-4452, hsa-miR-4477a, hsa-miR-4505, hsa-miR-4512, hsa-miR-4516, hsa-miR-452-3p, hsa-miR-4527,
hsa-miR-4632-5p, hsa-miR-4635, hsa-miR-4639-5p, hsa-miR-4643, hsa-miR-4645-3p, hsa-miR-4645-5p, hsa-miR-4659a-3p, hsa-miR-4659b-3p, hsa-miR-466, hsa-miR-4662a-5p, hsa-miR-4667-3p, hsa-miR-4668-5p, hsa-miR-4670-3p, hsa-miR-4670-5p, hsa-miR-4673, hsa-miR-4680-3p, hsa-miR-4680-5p, hsa-miR-4694-5p, hsa-miR-4695-3p, hsa-miR-4706, hsa-miR-4708-3p, hsa-miR-4709-3p, hsa-miR-4709-5p, hsa-miR-4714-3p, hsa-miR-4714-5p,
hsa-miR-4723-3p, hsa-miR-4725-5p, hsa-miR-4729, hsa-miR-4731-5p, hsa-miR-4749-5p, hsa-miR-4755-3p, hsa-miR-4756-3p, hsa-miR-4761-5p, hsa-miR-4763-3p, hsa-miR-4772-3p, hsa-miR-4777-5p, hsa-miR-4780, hsa-miR-4784, hsa-miR-4786-3p, hsa-miR-4786-5p, hsa-miR-4789-3p, hsa-miR-4795-3p, hsa-miR-4799-5p, hsa-miR-4803, hsa-miR-484, hsa-miR-485-5p, hsa-miR-486-5p, hsa-miR-493-5p, hsa-miR-496, hsa-miR-5008-5p,
hsa-miR-5010-3p, hsa-miR-503-3p, hsa-miR-505-3p, hsa-miR-509-3p, hsa-miR-5093, hsa-miR-510-3p, hsa-miR-5189-5p, hsa-miR-518d-5p, hsa-miR-518e-5p, hsa-miR-518f-5p, hsa-miR-5197-3p, hsa-miR-519a-5p, hsa-miR-519b-5p, hsa-miR-519c-5p, hsa-miR-519d-3p, hsa-miR-519d-5p, hsa-miR-520a-3p, hsa-miR-520b-3p, hsa-miR-520c-3p, hsa-miR-520c-5p, hsa-miR-520d-3p, hsa-miR-520e-3p, hsa-miR-520g-5p, hsa-miR-522-3p, hsa-miR-522-5p,
hsa-miR-523-5p, hsa-miR-526a-5p, hsa-miR-526b-3p, hsa-miR-544a, hsa-miR-548a-5p, hsa-miR-548aa, hsa-miR-548ab, hsa-miR-548ad-5p, hsa-miR-548ae-3p, hsa-miR-548ae-5p, hsa-miR-548ah-3p, hsa-miR-548aj-3p, hsa-miR-548ak, hsa-miR-548am-3p, hsa-miR-548am-5p, hsa-miR-548ap-3p, hsa-miR-548ap-5p, hsa-miR-548aq-3p, hsa-miR-548aq-5p, hsa-miR-548ar-5p, hsa-miR-548as-3p, hsa-miR-548as-5p, hsa-miR-548at-3p, hsa-miR-548au-5p, hsa-miR-548av-5p,
hsa-miR-548ay-3p, hsa-miR-548ay-5p, hsa-miR-548az-5p, hsa-miR-548b-5p, hsa-miR-548bb-5p, hsa-miR-548c-3p, hsa-miR-548c-5p, hsa-miR-548d-5p, hsa-miR-548h-5p, hsa-miR-548i, hsa-miR-548j-3p, hsa-miR-548j-5p, hsa-miR-548k, hsa-miR-548l, hsa-miR-548n, hsa-miR-548o-5p, hsa-miR-548t-3p, hsa-miR-548t-5p, hsa-miR-548w, hsa-miR-548x-3p, hsa-miR-548y, hsa-miR-550b-3p, hsa-miR-552-3p, hsa-miR-5581-3p, hsa-miR-5581-5p,
hsa-miR-5582-3p, hsa-miR-5587-5p, hsa-miR-5589-5p, hsa-miR-559, hsa-miR-5590-3p, hsa-miR-564, hsa-miR-5683, hsa-miR-5692a, hsa-miR-5692b, hsa-miR-5692c, hsa-miR-5699-5p, hsa-miR-5700, hsa-miR-5703, hsa-miR-573, hsa-miR-578, hsa-miR-5787, hsa-miR-579-3p, hsa-miR-580-5p, hsa-miR-586, hsa-miR-595, hsa-miR-603, hsa-miR-607, hsa-miR-6089, hsa-miR-612, hsa-miR-6132,
hsa-miR-616-5p, hsa-miR-618, hsa-miR-623, hsa-miR-632, hsa-miR-636, hsa-miR-648, hsa-miR-6503-5p, hsa-miR-6507-3p, hsa-miR-6507-5p, hsa-miR-651-3p, hsa-miR-6511b-5p, hsa-miR-654-3p, hsa-miR-656-3p, hsa-miR-660-3p, hsa-miR-664b-3p, hsa-miR-671-5p, hsa-miR-6715b-3p, hsa-miR-6721-5p, hsa-miR-6722-3p, hsa-miR-6734-3p, hsa-miR-6735-5p, hsa-miR-6736-3p, hsa-miR-6754-3p, hsa-miR-6754-5p, hsa-miR-6758-3p,
hsa-miR-6762-5p, hsa-miR-6765-5p, hsa-miR-6769b-3p, hsa-miR-6780b-3p, hsa-miR-6787-3p, hsa-miR-6791-3p, hsa-miR-6795-3p, hsa-miR-6800-5p, hsa-miR-6801-5p, hsa-miR-6804-5p, hsa-miR-6811-5p, hsa-miR-6815-5p, hsa-miR-6826-3p, hsa-miR-6827-3p, hsa-miR-6829-3p, hsa-miR-6832-5p, hsa-miR-6835-3p, hsa-miR-6836-5p, hsa-miR-6837-3p, hsa-miR-6838-3p, hsa-miR-6844, hsa-miR-6845-5p, hsa-miR-6847-5p, hsa-miR-6855-5p, hsa-miR-6860,
hsa-miR-6864-3p, hsa-miR-6865-3p, hsa-miR-6865-5p, hsa-miR-6866-3p, hsa-miR-6871-3p, hsa-miR-6872-3p, hsa-miR-6875-3p, hsa-miR-6879-5p, hsa-miR-6882-5p, hsa-miR-6884-5p, hsa-miR-6887-3p, hsa-miR-6890-3p, hsa-miR-6890-5p, hsa-miR-6892-3p, hsa-miR-7109-3p, hsa-miR-744-5p, hsa-miR-769-5p, hsa-miR-7843-5p, hsa-miR-7977, hsa-miR-8054, hsa-miR-8068, hsa-miR-8077, hsa-miR-8084, hsa-miR-8485, hsa-miR-874-5p,
hsa-miR-885-3p, hsa-miR-92a-3p, hsa-miR-92b-3p, hsa-miR-93-5p, hsa-miR-96-5p, hsa-miR-98-5p, hsa-miR-99a-5p
